negative regulation of multicellular organism growth
Homo sapiens, miEAA, miRPathDB GO Biological process mature

microRNAs (1):
- hsa-miR-199a-3p
